Organism: Gallus gallus
Source: Gene Ontology annotations
Aspect: cellular component
Evidence codes: IBA biological aspect of ancestor; IEA electronic annotation

Genes annotated directly (2):
- NUMA1 (nuclear mitotic apparatus protein 1): located in, IEA
- MTCL1: is active in, IBA

GO term: microtubule bundle
An arrangement of closely apposed microtubules running parallel to each other.
Identifier: GO:0097427
Synonyms: microtubule fascicle
Parent terms: is a cellular anatomical structure; part of cytoskeleton
Child terms with annotated genes: cytoplasmic microtubule bundle (1)
